# High Grade Serous Carcinoma

Organism: Homo sapiens
Source: Harmonizome dataset DisGeNET Gene-Disease Associations
Set type: disease
Association: gene-disease associations curated from genetic association studies
Measurement: genetic association by data aggregation from genome-wide association and other genetic association studies

Genes (107):
CCNE1, DPP9, PIAS3, ADRM1, HAVCR2, ARAP1, KRT5, KRAS, STK11, PPP2R1A, AGR2, OVGP1, CPNE8, FOXM1, BHLHE41, RSF1, GMNN, MXI1, ELAPOR1, GATA6, ELAVL1, NECTIN4, IL6R, MET, ASNS,
HMGA2, ENPP2, TOP2A, SLC22A5, RHOA, BRCA2, SRPX, LPAR1, TCF12, NACC1, STMN1, LPA, MGMT, CDKN2A, TP53, IDH1, NANOG, GALNT2, MDM2, GALNT14, CTNNB1, KDM6A, NDUFA13, SOX2, BRAF,
STEAP3, IL6, FHIT, CALB2, AGR3, CHEK2, SOX9, CD274, MUC16, PIK3CG, FLNA, PIK3CB, APLN, CDT1, ESR1, STAT3, FOXP3, IKBKB, LEF1, PDCD1, DPP8, GALNT9, GALNT6, PIK3CA, NAPSA,
PLD2, GATA3, EGFR, DLK1, CTCFL, PARP1, EDNRA, PLD1, BTG1, CTSL, PAX8, SPINT2, HNF1B, PDLIM2, CHEK1, PIK3CD, ATM, SMG1, MAD2L1, ALK, AURKA, CRISP3, GAPDH, IMP3, CNN1,
DNMT3A, LGALS1, BRCA1, PAX2, PPP1R2C, PGR, HMCN1

Link: https://www.disgenet.org/browser/0/1/0/C3839280
